IL19 (Homo sapiens): relations recorded in MSigDB transcription factor motif sets

IL19 has its expression controlled by CEBPA; CEBPB; HNF1A; HOXA9; LEF1; MEIS1; NF1; POU2F1.